Transcription factor: FOXN3 (forkhead box N3)
Species: Homo sapiens
Database: ChEA3 tissue library, endocrine glands
Content: genes co-expressed with the factor in samples of this tissue

Co-expressed genes (300):
ANO5, PRKG1, PINK1, ZRANB1, HCAR2, ITPRIPL2, MOSMO, NDRG2, XXBAC-BPG181B23.6, ZBTB45P1, RP11-307N16.6, FMO2, HCAR3, OPLAH, KRTAP5-2, TBC1D14, COCH, SVIL2P, NT5C1B, SLC7A4, SPOPL, PTCHD3P1, AC213203.1, KIAA0040, CH17-472G23.1,
RPS21P4, TAB3, TAOK1, PDPK1, FBP2, HAPSTR1, OR2C3, TSSK1B, WI2-1896O14.1, FAM90A2P, CSPG4P11, AC093724.2, MMP12, R3HDM2, LDC1P, LBX1, SYNM, MICE, RP11-231C14.6, DCP1A, MCHR2, TTBK2, VXN, RNASE4, TP53TG3D,
CUL5, OOSP1, RP11-58C22.1, STRIP1, RNASE2, LMAN1L, ADIPOQ, ENPP7P4, MIPEPP3, RP11-206L10.8, CREB1, CTD-2666L21.1, RP11-1223D19.1, RP11-903H12.5, PRB3, CTD-2547E10.6, RP11-73B2.6, FAM236A, TTC36, CDR1, MYLK4, CSPG4P10, ALX3, TMEM61, REP15,
DPYS, RP11-104G3.2, GOLM2, MLEC, ENPP7P3, CDYL2, TP53TG3, ACOT6, AMMECR1L, RP11-495P10.10, NFATC3, SYNJ2BP, RP11-403I13.4, PARGP1, ADAM7, BP-2171C21.2, DEFB109D, RP5-937E21.8, AC108938.5, RP11-794P6.2, BMS1P4, RP11-27I1.4, CLDN34, PDPK2P, RP11-1223D19.2,
RP11-369J21.13, C16orf82, GS1-259H13.13, RP11-322N21.2, RP5-905H7.10, RP11-23J9.6, H3P4, RP11-119D9.4, GREP1, CFAP99, SLC25A24P1, RP3-465N24.5, PGBD4P3, PPP1R2B, RP11-204M4.2, DDN, CXorf51B, RNY4P13, ANG, PPP1R2P1, XX-FW81066F1.2, CCPG1, DEFB109B, SCAMP1, ZNF705A,
RP11-303G3.6, NBPF5P, RPSAP41, MRPL35P3, DEFB109A, RP11-451G4.2, HSFY2, ULK4P1, ZCCHC18, RP11-402G3.5, BMS1P7, CCDC179, RP11-84A14.6, RP11-402G3.3, INHCAP, RP11-104H15.12, H3-4, AC092835.2, PRSS51, RP11-343C2.7, AC096579.13, RP1-172N19.1, RP11-23J9.7, TUBA3C, ANKRD62P1,
RP11-266K4.1, RP11-382B18.5, TRGV3, PPP1R9B, SPPL2A, CALML3, CD99P1, PDE4DIP, SMAD1, BMS1P21, PPP1R2, RP11-113D6.10, RRN3P2, UGT2B17, ZBTB32, FLVCR2, RP11-236F9.2, NBPF4, RP11-262H14.11, RP11-249L12.1, CTD-2313N18.7, OR10R3P, ENPP7P1, TRGV2, RP11-50E11.2,
RNASE11, ADAM5, ZNF705EP, GUCY2C, TRBV27, CTD-2285G11.1, DNAJB8, SAA2-SAA4, AC010547.9, AC098826.5, BMS1P3, BEND3P3, RP11-368M16.7, GRIP2, RP11-131M6.1, XXBAC-BPG32J3.20, AC027682.1, CDIPTOSP, RP11-553K23.2, POLDIP2, IDI2, SMURF2P1, RP11-96L14.8, HCG27, STXBP5,
ALG1L2, RP11-702H23.2, RP11-15H20.8, CR848007.2, AC068279.3, CATSPERZ, RP11-645C24.4, RP11-123K3.4, RP11-111F5.5, CAPN3, RP11-77K12.5, PPP1R2P2, ANTXRL, PARP4P3, SPINK7, LILRA3, OR10R2, MAFA, LA16C-306E5.2, MGAT2, PDZK1P1, RIOX1, ADRB3, PRM2, MGAM2,
STAC3, CST13P, CSPG4P5, OR6E1P, ATXN3L, MRLN, RP11-1277A3.2, RP11-15B24.3, RP11-506K19.1, MED28P7, RP11-613H2.1, OFD1P6Y, ZNF267, PARG, IGHE, ACSM5P1, RP11-141C7.5, RP11-407P15.1, AC009120.3, RP11-55J15.2, RP11-64D22.5, DCAF8L2, RPS3AP34, AL450992.6, RP11-213G2.1,
RP11-322E11.6, RBMY1A1, TEX12, ULK4P2, AC005779.2, TPTE, ANOS2P, TMEM202, RPSAP65, VPS11, C1QTNF9B, IFITM4P, RP11-340E6.1, RPL23AP1, ANTXRLP1, LY6L, RP13-210D15.4, AC007875.2, ZKSCAN2, TAS2R1, TRPC5OS, RP11-157L3.6, OR6F1, AC010980.2, IFNG,
PPP2R2D, NKAPP1, TDH, CLEC12B, RP11-146B14.1, CYP4F25P, PFN1P3, RP11-574E24.3, FXYD6-FXYD2, RP11-746M1.2, ACTC1, RP11-508N22.9, C1QTNF9, AC007272.3, C14orf180, RP11-141C7.2, BP-2189O9.2, DES, ZNF550, SPEM1, ZNF761, TTC4P1, RP11-885B4.2, AC090774.2, FGF10
